abnormal animal cap morphology
Xenopus laevis, Xenbase phenotype annotations

Any unspecified morphological anomaly of the animal cap, such as, for example, abnormal shape or colour.

Identifier: XPO:0102195
Synonyms: abnormal morphology of animal cap

Genes whose perturbation gives this phenotype (4):
- rhoa.S (ras homolog family member A S homeolog): mRNA injection PMID:34111402
- krasl.L (KRAS proto-oncogene, GTPase like L homeolog): mRNA injection PMID:34111402
- rhoa.L (ras homolog family member A L homeolog): mRNA injection PMID:34111402
- krasl.S (KRAS proto-oncogene, GTPase like S homeolog): mRNA injection PMID:34111402
